Disease: Aspergillosis
Species: Homo sapiens
Database: DisGeNET, all sources
UMLS: C0004030
Class: Disease or Syndrome

Score 0.3 or more (2):
CLEC7A CLEC1A

Score below 0.1, mostly text-mined (45):
PTX3, IFNG, CRP, IL10, TLR4, BTK, CAT, CFTR, CSF2, CTSB, CYBB, CYP2C19, DAPK1, FLNC, ICAM3, IL6, IL15, IL17A, IDO1, MBL2, MMP9, MMP14, MPO, PLG, PPBP,
S100B, CCL3, STAT3, TGFB1, TLR1, TLR3, TNF, MBD2, TLR6, NOD1, BACE1, CD209, MBL3P, CCL28, NOD2, TRIM69, TICAM1, IDO2, CCR2, ARHGAP31
